superior colliculus
Homo sapiens, Harmonizome dataset Allen Brain Atlas Prenatal Human Brain Tissue Gene Expression Profiles

Either of two prominences of the midbrain concerned with vision. (BRENDA Tissue and Enzyme Source Ontology, BTO_0000965)

Set type: tissue
Association: gene-tissue associations by differential expression of gene across tissues
Measurement: gene expression by microarray

High expression (719):
AADAC KRT72 NAT14 SOX14 SMTNL1 POPDC2 LEF1 TMEM184B KIZ GATA3 DMBX1 MYO3B CASR RARG CD8A TFAP2B CACHD1 OR2Y1 LINC00942 SPINK6 TPD52L1 LINC02873 OTX2 CRYBG1 PITX2
TAL1 GLYATL1P2 AICDA NPPC LOC100128239 SLC22A16 ASIC4 ADAMTS19 C4orf50 MC4R OR5AP2 POU4F2 PPP2CA NPPB STARD10 SSTR4 MMACHC IRX6 SNRPN L1TD1 SP5 LOC256374 GOLT1A RNLS PCK1
HS6ST2 KCNC1 CADPS TAFA4 BFSP2 LMO1 C5orf58 NAALAD2 MZB1 GAD1 LINC00900 BARHL2 ANO5 SERPINB2 AMDHD1 GFRA2 TMEM207 NIBAN3 OR2AK2 FAM20B HS3ST2 GPC3 TFAP2D C1QTNF9 PRR4
MRPS17 MCMDC2 PGM5-AS1 MEGF11 UQCR10 LOC729973 CHST5 CA11 TNNT1 LOC780529 EVPLL UQCRHL SFMBT2 MRPS33 BTN1A1 TAFA3 OMG KCNN4 TSPAN8 KRT12 KCNJ1 CAPN12 OR51F1 C1QTNF9B PVALB
FAM177B TRPM2 MAB21L1 MTMR8 ABTB3 AVPI1 FREM3 PPP2R3A IRX3 SAMD12 EFR3A SEMA6D PCP4L1 KLK8 ZMAT4 HLA-DQB2 CXCL3 BMPER FAM201A LRRC37A3 OCIAD1 ESRRB TRIM66 NDUFAF8 IRF4
PHYHIPL RGS4 MID2 GYS2 PRH1 EPHA8 HHIP LGALS7B DDX1 NR1D1 FZD10-AS1 HSD17B6 F5 RDH12 CCDC110 HS3ST3B1 GPR83 GRM7 MAGEA2 NSF IRX2-DT GRM8 ALK CNPPD1 TMEM126B
ASIC1 OR5B17 C3orf22 ACOT12 PDE4B TMEM176B OLAH LIM2 IL1RAPL2 NIPAL4 DKK4 ZYG11A ESR2 NEB SPTB OVGP1 PRKCG LOC100131170 BNC2 ZAP70 POU4F1 SMAD5-AS1 PLXDC1 ATP5F1C KANK4
PLCD4 GOLGA6L2 CNTN2 LOC100289350 TNNI3 GAST CHRM2 ATP6V1D AIPL1 RARA MDH1 TMEM176A BTBD3 SUCNR1 NTMT2 IRX5 LRRC8C PHF24 PCDH15 WFDC5 TCERG1L COPS8 SEMA4G NPFF MTFMT
LRRC8E IRX2 SERPINE2 ADGRB1 LINC00622 LOC388882 ANGPTL6 ADH1C DBP ANK1 IP6K3 CACNA2D2 TESMIN IRX4 NDUFS4 PLD5 SLC22A15 HS3ST3A1 EBF3 HLA-DQB1 TSLIG3C APOO PIP5KL1 IZUMO1 COLGALT2
CCDC134 CRNDE FAM13B RASGRF1 CDRT15P3 HTR5A KRT24 CLEC1A LSM3 ADH1A ELAPOR2 FZD1 NRTN NEXN LYPD5 TRAPPC3L SAMD15 EHD3 GNA14 GPR6 FRMPD1 M1AP ZKSCAN2 CHSY1 TOMM5
CLEC2L EIF4G1 TMEM126A CDH22 CISD1 SYPL2 SHOX2 SLITRK2 CDH7 SRRD STK26 LOC646548 NOVA1 TBX18 PDE11A CHRNA6 LOC729164 SPANXA1 SHC2 ARRDC1-AS1 SRP14 OLFM3 TSPAN9 OR6C2 VSNL1
LMO7DN PTCH2 EPHB3 RD3 NEFH ZNF630 UQCRH AURKAIP1 MKKS PWARSN FLYWCH1 CCDC87 ZFP42 NDUFB2 SPATS1 PAM DOK2 LTK LOC642441 STAT4 CYP1A1 CRYBG2 FKBP11 FAM47B LGALS13
LGALS7 CAPN7 LURAP1L ENDOD1 NTM LNP1 RAPGEF4 COXFA4 CD6 EML2 PATL1 COX7A2 NDUFA1 LHX9 DNAJC11 FOXO1 SPMIP5 SRD5A2 PLSCR5 SLC20A2 NHS NOD2 SMOC2 ALDH3A1 MAGEL2
CHRFAM7A COG6 LUZP1 CX3CL1 PROCA1 PTPRM GSC CCDC140 PGAM1P8 OVOS1P DDX4 BEX2 CCDC9 NCAM2 PDE1B DIRAS2 RTL3 KGD4 SHFL KCNB2 PCARE PLEKHB2 ISG15 CCK COX6B2
PER3 TRIM6 LOC646976 RTL9 SLC5A12 FSTL5 VIT RAVER2 UBC PHKG2 PPARGC1A FAM86B3P TBC1D8B SLC3A1 GABRA6 MCHR1 ASIC2 PSMD12 PCSK1 LINC00574 AMPH ITGA8 SLC17A6 SHROOM2 BARHL1
MINAR2 PMEPA1 HDAC11 TRPC1 TMEM187 DCTN1-AS1 TELO2 PLCG2 MRPS18C SPATA6L NMBR RORA TMEM229A VIPR1 PTS C2orf92 PNMA3 AIFM3 TSPYL4 LHX1 PGP FITM2 ISM1 SCFD1 LOC151174
SELENOV CPLX4 NDUFS3 GALNT14 PRSS1 SMG1P7 TTLL2 C19orf47 MXD1 CTXN2 PTH CPA6 SLCO1B7 LAMB3 SLC12A5 SLC19A3 CCDC3 WNT10A LRRC63 CA10 PBX3 IQCC PPP3R2 BAMBI TMOD4
PRKRA SPOCK3 IGSF10 GPR17 CYP4F11 SEL1L2 GPRASP1 PEX11B AEN TRO EMC7 HPCAL1 SCN3B LINC00626 KRT74 ANKRD30BL GABRA1 ANKRD55 CNGB1 TSC22D3 RESP18 FAM156A TNNI2 CD27 NDUFB3
L3MBTL4 QRFPR LINC00907 C8G IL18R1 GARIN5A PAX3 SLC7A3 LOC727799 DNAJB2 VPS41 IGSF9B PSMC2 OR7G3 THEM4 SPIN2B PPARGC1B OR2V2 PMCH NIF3L1 SYT12 FKBP3 SPANXD PGAM1 PIGP
SLC6A1 LGR4 TMEM145 PAXX TSHZ2 MOAP1 VSIG10L SDR16C5 ZPLD1 MIGA1 TUBE1 DTNBP1 DNASE2B TCHP UBE2D4 LOC154761 RCN3 CHRM4 SOD1 SCAMP3 FUT9 CDH13 DGCR6 SCG5 ATP1A4
MGC24103 IL1B FLT3 BDH1 FAM86B1 CCL8 GCHFR GALT CDC42BPA MEI1 CHRNB2 NLGN4X MADCAM1 USP26 EFEMP1 HDDC2 SLC16A10 P2RY12 SBDSP1 SERHL2 TMEM138 CABS1 CIT PGK1 NOP10
RADX ARHGAP32 EPCIP TAC1 DGLUCY ZNF558 FLJ37201 CDS2 CORO6 FBXL9P ZBTB8OSP1 ENO2 PRSS30P EPHA10 ANGPTL8 MMP21 PTCHD4 ZNF575 ZNF415 MROH5 SPTBN5 PGAM1P5 FBXL21P NAP1L2 PPA2
ENPP1 CASD1 SV2C PTGER3 DMD RPS19BP1 MRPL47 SLC16A14 ATP23 UNC119 AARD CDH8 LSAMP GRIA4 ASPHD1 ATAD3A FTHL17 TMX2 BNIP1 SERPINB8 LRFN5 MTO1 TMEM114 STXBP6 NTSR2
NBEA OSTF1 KLRC3 PRKAA2 THY1 ZNF696 TRPM8 TNFSF9 RNF157 MS4A15 PTPRR CNTN6 PRSS3 BCAP31 SPOCK1 NDUFAF4 GABRB2 HLA-DPB2 DNAJC5G C1D COA3 P2RY13 RAB27B SLC39A2 CHRNA7
LMO2 SLC4A10 PPIL1 SYNJ1 OR10J5 SLC32A1 LOC401021 NPSR1 PIGB NGLY1 PRSS3P2 SCIN RPS6KA1 DNER RNF175 CTSA LOC729739 PARP8 RNF128 EGFLAM EBF1 SLC35F4 MBOAT7 BOLL NDN
LOC441052 SFTPC CYP24A1 CLC TSHB TUBG2 LPO FCGR1A TENM2 CCDC192 KIT TWIST1 STX19 LOC644662 RELL2 NKD1 TMEM91 C1DP3 INSYN1 SEC14L4 CRISP2 SGIP1 KCNJ11 CARTPT GPR52
REEP5 SLC24A4 ODAPH LGI1 TUBA4A CCL3L1 LGALS2 CHRDL2 IGSF1 SRPRB GABBR1 JPH2 GOLGA1 OR9G1 ANK3 LIMS3 PCDH11X NELL1 RGS19 CBLN2 CT45A1 NDRG4 CLTC CCDC6 USP45
ASMTL GOT2 MAGI1 ABCG5 IZUMO4 TBX21 DYNC2LI1 IFFO2 GRM4 USP44 RNPS1P1 FAM86C1P STGC3 ZNF362 DHRS11 TOM1 FGF2 SPATS2L PHLDA2 PANK4 RITA1 TRABD2A ORC3 NRN1 DCUN1D2
NDUFA8 IRX1 EML5 PLCB4 UBE2N STX11 HSD17B2 CLCN7 PDRG1 CTXN3 EYA2 ABCG4 PSAP KCND2 TFPT TMEM266 SLC22A4 GABBR2 FAM120B

Low expression (848):
CGB5 PCBP1-AS1 CHMP3 PDE7A SPACA3 LOC100132658 PDX1 ZNF160 EME2 PLEKHN1 GLTPD2 WSB1 ERF PARD6G LOC100130285 RSPRY1 PKD1P1 MR1 GOLGA2P3Y CP SNRNP48 CTDSPL ADAM20 DEFB130A HAGLR
ZNF620 OR4M1 MSL3 OASL CCSAP STRN SETX APTX MCUB F2R RSU1 C16orf90 NUTM1 MYH11 RFX1 RALBP1 TNNT3 FOXD2-AS1 VGLL2 NAPSB PAPLN BCL10 SKIDA1 PSMA7 ELP2
TRAK1 MOB1B GRK2 B3GNT8 OXSR1 PDCD7 ZNF675 TIA1 PWAR5 POLE3 LOC644422 TXLNA KLHL24 ZNF791 MAPKAPK5 SLAMF7 G6PC1 NHLRC4 SLC6A4 CCDC127 YIPF7 PRKACA GOLGA6L5P HEPACAM2 LUC7L2
NTN3 ZBED10P GLB1L3 FOXG1 LRCOL1 SIRPG TPT1 RPRD2 PXYLP1 FOXI1 ZBTB18 PCIF1 NCK2 IL24 UTP20 DCAF8L1 MARCHF6 RDH16 FAM225B FGFR4 SPATA46 VAX2 PLGLB2 PLAC8L1 OR10G8
PABPN1 KLF11 MACF1 GRM2 HNRNPU MUCL1 CHRAC1 ICAM4 SNRPF LRRC19 GPX2 KLF7 PRKX URGCP NELFA CAVIN4 BLOC1S5 ATP7A ACP5 C2CD3 TPT1-AS1 HCCAT5 FAM151A CSNK1A1P1 PRDM6
PTH2 PCDHAC1 CACNA1S DRC12 SLC16A13 RBM38 CMBL LYG2 LOC100506282 CNBD2 CHRNA9 MBOAT2 TNFRSF10C VPS37C CYP4F2 FLJ11292 SLC17A9 PCDHGA2 NR4A2 WAC-AS1 SOX18 CDC42SE1 FBXW10B GGA1 SLC26A10P
CRYGN OR2T27 SLF2 SSX5 SCML2 PABPC3 RASA4CP RESF1 C9orf43 ZCRB1 PAX8 SUMO3 OR2T2 KIAA1614 ZNF726 LIAS ZNF407 DOT1L KASH5 ZNF319 NYNRIN PPFIA1 TBX10 KRTAP9-8 CENPW
CROCC PSMA8 PRTFDC1 LEUTX KCNA2 FBL PRSS8 HPS4 PTMA UBE2Q2P1 CISH REN ITIH2 PAX5 DCAF5 MALAT1 SP3 APOBEC3D CERCAM FLJ34521 DND1P2 HLA-DOB NFX1 UFC1 ANKRD50
NRIP2 PHKB CLLU1-AS1 LCE3B VWA2 IL19 LCN2 PPP1R3F RAB5B FSTL4 OR8A1 LRRC37BP1 POM121L8P PABPC1 PPP6C HECTD3 PCDHB16 AANAT FBXO46 JMJD1C SLC10A1 MICAL1 LOC100288367 NHLRC2 LOC729839
MYO1A RMI1 GTPBP8 PALM ZFX ZNF786 MUC20 MTMR3 HES2 ST13P2 CSNK1A1 RPS4Y1 CLDN14 ZNF747 LHX6 TOMM20P4 DDX21 BSDC1 APOA4 VASH1 PPIL6 RPL10 TGIF2LY RAD54L2 NPC1L1
SFTPB FOSB MAGEA8 ZSWIM9 ALMS1 APCS SLC2A9 ITGBL1 MRPS5 ATF5 ZNF664 KLRG1 UXT YPEL1 SPRTN DNM1P35 DEFB135 WDR45 GTF2H2B LOC731157 ARSJ MAP3K3 TPT1P4 TCF4 CENPT
LCE3A SAXO1 FOXN2 NDC1 ARF6 KLHL25 MEX3D GOLGA8J TRAPPC2 SLC37A3 GOLGA6L9 FAM76A GRXCR2 ZNF529 FAM216B DLL4 SH3BP1 H2BC18 FBF1 LARS1 KRT16 ZNF286A PTPRCAP SLC45A2 SIGLEC11
ZNF701 KRTAP12-4 KRTAP21-2 HADHA BPIFA1 CD300LD-AS1 TRIR DIS3 ORM1 ZNF663P MYCBPAP FOXA3 SETBP1 GLIS3-AS1 XIRP1 PRR23A OR10H3 EIF4EBP2 SLC5A4 FAM225A KRTAP19-5 ZXDC LINC02914 BCORP1 MGC16142
LCN6 EPC1 GSTCD HNF4A POLK SFR1 RPL10L MRGPRE CDK5RAP2 TRIM28 MUSK TMX3 ATG12 SYCP3 NAB2 YPLR6490 RPS6 FLJ44635 ARMS2 SUCO LAPTM4A RPS26P11 BRAF SLC1A5 LYRM4
QRSL1 IL17B RPL19 INTS15 LOC100132304 CTBP1-DT NACAD SBK1 CLDN19 DVL2 PDE3B CNOT10 TP53TG3 SMG1P1 RPIA TRIM49B LILRA6 ELANE ZNF260 ALOX15B ZNF646 FLJ13744 ADAT3 ZNF71 NT5C2
CTNNBIP1 MSL2 VAPB TRARG1 RPS6KL1 CCDC59 STX6 SERPING1 FAM161A SH3GL1 RPL18 TNFRSF25 APPBP2 PIM2 CLEC9A TAF5L ESYT2 SULT1C2 NCR2 IFT81 NSA2 TMEM40 BCLAF3 SLC35E4 BEST3
PRKY ALOX15 LOC643797 ERICH1 WTAP TPT1P9 PODXL ST13P1 G6PC2 TTLL3 OR51S1 LOC644083 OR8G2P GRHL1 PXDNL ADAM8 TRMT10B HSPA6 UBE2J1 RPS10P7 EFNB2 PLEKHM1 MAP7 MRPS10 GABRP
WDR43 PGGHG CDX4 POTEA PRKCSH VPREB1 ODF1 RPL36 XKR8 PLEKHF2 UGT2B11 PRRC1 TOMM22 ELOVL5 RCL1 SOST LOC440180 C11orf21 TFDP2 PGLYRP2 OR10H5 ZNF124 OR2G6 ZFY WDR86-AS1
STYX SMN2 FAM133B RICTOR PCSK9 ALPI GAL3ST4 LOC440311 SERPINB7 SPO11 MYH9 TTC14 TLK2 RCE1 UBTD2 EVX1 HTR3A MS4A13 TMEM190 ZSCAN10 WAS GPSM1 RPL27A ENTPD5 SLMAP
YLPM1 SPATA31E1 OR1L4 ARSI BANF1 ALDH18A1 DCAF16 CKAP4 SLC9A4 MMS19 MGC34800 RNGTT RRN3 SLURP1 EZH2 TSPAN14 RALGAPA2 PFKFB3 CLCN6 RFC5 KRTAP19-2 ZNF79 DRC5 LINC01205 TREML1
C6orf132 MIR1915HG CD151 NSUN3 LOC100130987 TTTY14 GIT2 RPS8 S100A3 SLC35A2 AKT1S1 STX17-AS1 TNFRSF10A CD96 TAAR2 CD3D BCOR HPS3 GLB1L2 ZNF670 ABCC13 SNHG5 PUS10 RHEX HNRNPA1
KPNB1 CREB1 FOXC2 WDR97 MAP4K1 POGZ ZNF628 GAA EIF3J-DT EIF4B ZNF681 OR6X1 SLC22A7 NUDT13 FRMD7 RNMT TTLL10 CFP NPTXR BET1L BLOC1S6 RAD51D PHC1 OMP MAP4K4
LIMD2 BHLHA15 RPL22 OR52N2 AMELY ZBED11 SFTPA1 CLCNKA PCGF2 POLL SENP1 LOC441454 MYO1G KLF13 ARL17B EYS EIF2B1 IKZF5 TIPE3 PHF8 PFDN1 IGHG2 MTRFR LOC100130071 ARL13B
ZNF702P JPT2 RTP4 HERC2P2 C20orf144 UBL4B HMSD LRP6 RPL4 DPYD ZNF611 RAC1 KRTAP9-4 PLA2G2E LRRC57 TPT1P8 SFSWAP KATNAL1 TOB1 LOC441601 CHAMP1 BAZ2A ARID3B DCUN1D5 FAM168B
MCPH1 MSX1 ALYREF LINC01548 CYP4F12 IRS2 ZSCAN2 ST13P4 HCG18 LOC439951 LRRFIP1 YY2 GPR31 CCDC71L SIRPD MTX3 SPRED2 RUSF1 CYP2D7 METAP1D PRR19 HUS1 LY6G6D ACTL6A HINT3
KLK7 SNORA70 RBBP6 RNF122 RELA NOL9 SECISBP2L RALGAPA1 PEX13 BCL2L15 FBXL12 OTUD6B HEATR1 LOC727820 TRANK1 RPL17P50 DRD4 NAALADL1 GANC TMC5 KCNK7 TCF12 FNBP1L SERTAD2 ATP5MJ
UGT2A1 FABP7 TPM4 UTY TEAD3 RNA28S5 HOXB7 SLC30A4 FKBP1A RPL5 C5orf46 FTCDNL1 HBS1L OR4C11 FAHD1 EIF1AY RABGAP1 CENPL TOPORS CCN2 ZNF205 PHOX2B PLG LINC01554 SNX18
NPFFR1 ZNF768 MRPL20 LOC401242 RPS18 AURKC RNF139 FEM1B PSMB9 CPB1 PFN1P2 PRDM15 IGSF23 UCP2 MTA1 ZBTB10 EPCIP-AS1 HMGB3P30 ZNF85 TEX19 DDX52 UQCC4 FSD1L ZBTB8A LOC442572
MUC12 PIK3R2 HMGA1 DPYSL3 MED19 CSAG3 CBX8 DPH5 PLEKHG4 ZBED4 GLYR1 LINC01560 ZCCHC3 LINC01191 RBMXL3 F11R TNFRSF8 FUT4 RBM46 SPATA12 ZNF337 CARD18 KLHDC3 ZNF493 NVL
ARFIP1 UGT2B17 CCDC28A MS4A2 GZMA FNDC1 ESRP2 ATF1 SUMO2 HDAC7 KCTD10 LOC100049716 LCN9 PDCD2 GCN1 GEN1 BCL2L14 TBC1D10B C10orf55 SDE2 TRIM10 ZNF302 FAM53B CD1C PRPSAP1
NHSL3 QSOX1 DMBT1 IQCF2 MYBPH OTUD7B MYO1H NACA2 LCE1F RPL38 ZNF70 DYRK1B EGR3 ZNF549 ISG20L2 GH1 ANKRD36C ANKRD49 AHCTF1 MTF1 PAGR1 GPR150 CFAP141 LOC100130700 EIF3H
TMEM253 KCTD7 DCUN1D3 TMEM97 CFAP161 SSR4 COBL ACP1 SLC26A4 LRCH3 RPS10 GKN2 ZNF479 SEH1L SYCE2 CHIC2 NKX2-8 ZNF572 BECN1 ARPP19 RNF216P1 PDE10A PGPEP1L SULT1B1 HR
BEND3 AGO4 RTP5 PCYT1B RC3H1 PKN1 HNRNPF POC1B PLEKHG2 CNTFR-AS1 BCAR4 MSH5 IKBKB KNCN VPS13B NFKBID FBXW10 ANGEL2 STOML3 CTXN1 MYL5 PTGIR PTK2 MIF4GD SACK1E
ASAP1-IT1 ZNF619 NCBP2 ELOA CENPI EIF3K SSR2 HMGN4 FCF1 XKR5 RRAGC OR2F1 SPINDOC ATMIN MEX3A TMEM168 ACTR2 LOC114224 UBE2O DDX17 H1-8 CARNS1 UBALD2
